Organism: Homo sapiens
Source: Harmonizome dataset Pathway Commons Protein-Protein Interactions
Set type: interacting protein
Association: protein-protein associations from low-throughput or high-throughput protein-protein interaction data
Measurement: association by data aggregation

Genes (14):
AGAP1 AKT1 CALM1 HSP90AA1 HSPA4 IKBKG MAPK8 NOS1 NOS2 NOS3 PRKG1 PRKG2 STUB1 UBC

Gene list: GUCY1A3
guanylate cyclase 1, soluble, alpha 3. Soluble guanylate cyclases are heterodimeric proteins that catalyze the conversion of GTP to 3',5'-cyclic GMP and pyrophosphate. The protein encoded by this gene is an alpha subunit of this complex and it interacts with a beta subunit to form the guanylate cyclase enzyme, which is activated by nitric oxide. Several transcript variants encoding a few different isoforms have been found for this gene. [provided by RefSeq, Jan 2012] (NCBI Entrez Gene Database, 2982)
Link: http://www.ncbi.nlm.nih.gov/gene/2982
